Organism: Homo sapiens
Source: miEAA, miRWalk GO mature

microRNAs (11):
hsa-miR-193b-3p, hsa-miR-877-5p, hsa-miR-744-5p, hsa-miR-96-5p, hsa-miR-26b-5p, hsa-miR-192-5p, hsa-miR-128-3p, hsa-miR-221-3p, hsa-miR-215-5p, hsa-let-7e-5p, hsa-miR-149-5p

microRNA set: GO0000729 dna double strand break processing
